Organism: Homo sapiens
Source: Harmonizome dataset PFOCR Pathway Figure Associations 2023
Set type: pathway

Genes (7):
IRS1 JAK2 SRC GRB2 TEC PRL PRLR

Set: PMC1698952__F4
Aspects of PRLR signaling as related to mammary gland function (Pathway Figure Optical Character Recognition, )
Study: PMC1698952
Link: https://pfocr.wikipathways.org/figures/PMC1698952__F4.html
